# Descending Thin Limb Cell Type 1 (id:162)

Organism: Homo sapiens
Source: Enrichr library HuBMAP ASCT plus B augmented w RNAseq Coexpression
Set type: marker genes of a cell type
Resource: https://hubmapconsortium.github.io/ccf-asct-reporter/

Genes (103):
SPRY4 LAMB1 HTRA1 DPYSL3 COL16A1 BCAR1 LIMCH1 CDC42BPA ENAH NUAK1 CADPS2 PRRG1 CACNA2D1 CHST3 COL12A1 PHLDB1 MAP1B NAV2 DOCK1 LAMB2 ANK2 LRIG3 PPFIBP1 COL4A2 EGFR
EPB41L1 TEAD1 LGR4 EDIL3 CRYAB ITGAV SH3D19 LARP6 GNG12 PTPRG FN1 DDAH1 FIGN JAG1 ERRFI1 NCKAP1 KIAA1217 SMARCA1 CD276 CAP2 PPP1R3C WWTR1 SCARA3 HSPA12A TLN2
PLPP3 RND3 SOX9 LIFR GAREM1 ARHGEF17 NFIB TNS2 FAT1 SH3PXD2B DAB2IP SLC14A2 PARVA ADGRL2 YAP1 ID4 PRICKLE2 ANTXR1 OBSL1 PSD3 NES MAGI1 ID1 SASH1 RASAL2
RASSF8 FKBP9 PTPN21 TJP1 MPDZ COL4A1 FERMT2 TIMP3 DST GJA1 SPP1 ADCY6 CPE KITLG HSPB8 MID1 UACA SATB2 STARD13 UNC13B RBFOX2 LRP4 AMOTL2 TANC1 APBB2
TMEM47 ITSN1 FNDC4
